multiple congenital anomalies-hypotonia-seizures syndrome 1
Xenopus laevis, Alliance of Genome Resources disease annotations

A multiple congenital anomalies-hypotonia-seizures syndrome that is characterized by neonatal hypotonia, lack of psychomotor development, seizures, dysmorphic features, and variable congenital anomalies involving the cardiac, urinary, and gastrointestinal systems and has material basis in homozygous mutation in the PIGN gene on chromosome 18q21.

Identifier: DOID:0080138
Synonyms: glycosylphosphatidylinositol biosynthesis defect 3; GPIBD3; MCAHS1
Parent terms: is a autosomal recessive disease; is a multiple congenital anomalies-hypotonia-seizures syndrome
Evidence codes: IEA electronic annotation

Associated genes (1):
- pign.S (phosphatidylinositol glycan anchor biosynthesis class N S homeolog): implicated via orthology, IEA based on PIGN (Hsa)
